Organism: Homo sapiens
Source: DisGeNET, all sources
Class: Disease or Syndrome

Score 0.1 to 0.3 (17):
AKT2, ETFA, ETFB, ETFDH, GCK, GLUD1, HADH, HMGCL, INSR, MC2R, NFKB2, SLC16A1, STAR, ABCC8, TXNRD2, NNT, MRAP

Score below 0.1, mostly text-mined (2):
ACADM, PRODH

Disease: Hypoglycemic coma
UMLS: C0020617
